Organism: Homo sapiens
Source: DGIdb

Targets (9):
- AXL (AXL receptor tyrosine kinase): inhibitor; GuideToPharmacology
- DDR1 (discoidin domain receptor tyrosine kinase 1): inhibitor; GuideToPharmacology
- FLT3 (fms related receptor tyrosine kinase 3): inhibitor; GuideToPharmacology
- MAP3K20 (mitogen-activated protein kinase kinase kinase 20): TTD
- MERTK (MER proto-oncogene, tyrosine kinase): inhibitor; GuideToPharmacology
- MET (MET proto-oncogene, receptor tyrosine kinase): inhibitor; ChEMBL, GuideToPharmacology, TTD
- MST1R (macrophage stimulating 1 receptor): inhibitor; GuideToPharmacology
- TEK (TEK receptor tyrosine kinase): inhibitor; GuideToPharmacology
- TIE1 (tyrosine kinase with immunoglobulin like and EGF like domains 1): inhibitor; GuideToPharmacology

Compound: MERESTINIB
